# RPL7A

Organism: Homo sapiens
Source: Enrichr library BioPlex 2017
Set type: proteins that physically interact with the named protein or belong to its complex
Resource: http://bioplex.hms.harvard.edu/

Genes (22):
BHLHA15 CNBP DGCR8 EBNA1BP2 GPATCH4 KNOP1 MACROH2A2 MAK16 MECP2 NOP53 NPM1 PUM3 RBM34 RPL18A RPL28 RPL30 RPL37A RRP8 RRS1 SART3 ZC3HAV1 ZNF2
